Organism: Xenopus laevis
Source: Gene Ontology annotations
Aspect: molecular function
Evidence codes: IEA electronic annotation

Genes annotated directly: enables, IEA (4):
tacr1.L tacr1.S tacr3.L tacr3.S

GO term: tachykinin receptor activity
Combining with a tachykinin neuropeptide and transmitting the signal across the membrane by activating an associated G-protein.
Identifier: GO:0004995
Parent terms: is a neuropeptide receptor activity
